N-methyltransferase activity (GO:0008170)
Caenorhabditis elegans, WormEnrichr library Coexpression Predicted GO Molecular Function 2018

Set type: genes predicted for the term from their co-expression with genes already linked to it

Genes (173):
ugt-17, pbo-5, ctsa-1.1, mxl-3, wah-1, ctsa-2, dhs-3, glt-1, nhx-2, sma-10, ndus-8, mthf-1, acox-1.4, pept-1, anmt-2, pfn-2, Y32F6B.1, F35C8.5, gst-36, C38H2.2, vha-12, prdh-1, oct-1, C26B9.5, M04B2.4,
Y47G6A.19, T10F2.2, zipt-2.1, aqp-1, slc-25A10, hmit-1.3, nkb-3, elo-6, mup-2, Y7A5A.1, best-14, C14H10.3, aat-4, amt-4, C46G7.1, asp-5, dnpp-1, ads-1, pcp-1, fat-4, fce-1, elo-5, csq-1, F56F10.1, aat-6,
trak-1, dhcr-24, vha-5, gob-1, dhod-1, asb-2, haao-1, gldc-1, eppl-1, cah-4, pcp-2, ppm-2, Y32F6A.4, bca-2, qdpr-1, gly-8, spl-1, atad-3, nhl-1, gfm-1, vha-16, cpr-5, gta-1, ctsa-3.1, mct-3,
kgb-1, alh-6, gsnl-1, ugt-30, mrp-3, K12H4.7, cept-1, upb-1, T16G12.1, ZC434.9, alh-12, AC3.5, cyn-1, nduf-9, gba-1, dpyd-1, tdo-2, R07E3.1, aco-1, nhr-8, pcp-3, ugt-66, cps-6, ipgm-1, vha-6,
cex-2, F35H10.10, C31H5.6, ugt-58, gly-5, cpna-1, kmo-1, mct-4, exc-15, C04E12.4, lev-11, acox-1.2, gcst-1, C18B2.5, oatr-1, pcp-4, F32H5.1, tba-4, eelo-2, alh-1, fshr-1, argn-1, tufm-1, hpd-1, tnt-2,
haf-9, zip-3, inx-16, F22E12.1, pgp-3, haf-4, gcp-2.1, kat-1, alh-9, ugt-12, mppa-1, C05C8.7, got-1.2, tpi-1, ech-5, fard-1, W03D8.8, asg-2, F09E5.3, vha-11, cest-1.2, ugt-26, ugt-48, slc-36.2, glna-2,
elo-2, aqp-7, ges-1, acl-7, bcat-1, abhd-3.2, asp-2, mpc-1, apy-1, alh-3, inx-15, zipt-13, C45E5.1, him-4, Y16B4A.2, adk-1, nas-37, elo-1, cpz-2, B0303.11, rhr-1, aqp-8, vha-4
